Polysyndactyly cardiac malformation
Homo sapiens, Enrichr library Rare Diseases GeneRIF ARCHS4 Predictions

Set type: genes associated with a disease
Resource: https://www.ncbi.nlm.nih.gov/gene/about-generif

Genes (200):
ADAM11, ADAM22, ADAM23, ADGRB2, ADGRL1, ADGRL2, AFDN, AFF4, AGAP1, AMOTL1, ANK2, APLP1, APP, ARHGAP21, ARHGAP23, ARHGAP35, ARHGEF12, ARHGEF17, ARHGEF25, ARHGEF4, ARNT2, ASPNAT, ATN1, ATP1A3, ATP2A2,
ATP9A, B3GAT1, B4GALNT4, BCL9, BMPR2, BRSK1, BSN, CACHD1, CACNA1B, CACNG7, CADM4, CAMSAP2, CDC42BPB, CELSR2, CEP170B, CLIP3, CNOT12, COBL, COL16A1, COL4A5, CSNK1E, CTIF, CTNND1, DAB2IP, DAG1,
DCHS1, DCLK1, DCTN1, DIRAS1, DKK3, DLG4, DLG5, DNAJC6, DNM1, DOCK1, DOCK3, DPYSL3, DSC3, DSP, DST, DYNC1H1, DYNC1LI2, DYNLL2, EIF4G3, ENC1, EPB41L1, EPN2, EXOC6B, EXTL3, FAM131B,
FAM168A, FAM168B, FAM171A1, FAT2, FBXL19, FEM1B, FGFR1, FKBP10, FMNL2, GABBR1, GALNT17, GAS1, GNAO1, GPC1, GPRC5B, GTF3C1, HECTD4, HERC2, HUWE1, IGSF3, KCNC1, KCNQ2, KIF1A, KIF1B, KIF26B,
KIF3C, KLC2, LLGL1, LMTK3, LONRF2, LRP6, MAP1A, MAP4, MAPK8IP1, MEGF8, MEIS3, MICAL3, MPDZ, MPRIP, MTCL2, MTSS2, MYH10, NAV2, NCKAP1, NCS1, NDRG4, NECTIN1, NEO1, NFASC, NFE2L1,
NLGN2, NRXN2, NUAK1, NXN, NYNRIN, OBSL1, OLFM2, PAFAH1B1, PCDH7, PDZD4, PERP, PHLDB1, PKD1, PKP4, PLEKHG5, PLXNA1, PLXNB1, PPFIA3, PPP2R2C, PREPL, PRRC2B, PSD3, PTK7, PTPN13, PTPRD,
PTPRK, PTPRS, RAPGEF5, RBFOX2, RERE, RIMS3, RIMS4, ROBO1, RP5-1187M17.10, SAMD4B, SASH1, SCAMP5, SCN8A, SCRN1, SEZ6L2, SH3PXD2A, SH3PXD2B, SKI, SLC22A17, SNAP91, SOCS7, SPIN1, SPTAN1, SPTBN1, SPTBN2,
SPTBN4, SREBF2, SV2A, SYNGAP1, TANC1, TEAD1, TEAD2, TENM3, THY1, TJP1, TNPO2, TPPP, TSPAN9, TUB, UNC13A, UNC5B, VANGL2, WASF3, WDFY3, WNK2, YLPM1, YWHAG, ZC3H7B, ZCCHC14, ZFYVE9
